# PHOX2B (paired like homeobox 2B) (part 2 of 2)

Organism: Homo sapiens
Source: UniBind robust binding sites
Method: ChIP-seq peaks with a well-placed motif match, within 1000 bases of a transcription start site; from most of the collection's experiments

Genes with a site, most supported first, continued:
ENSG00000286021, LUM, LINC02404, ENSG00000245904, ENSG00000258012, METAP2, AC007298.1, LTA4H, NEDD1, ENSG00000273570, PAFAH1B2P2, ANKS1B, AC078916.1, MYBPC1, PMCH, ENSG00000281344, ENSG00000283052, C12orf42-AS1, GLT8D2, ENSG00000216285, TXNRD1, APPL2, AC078874.1, POLR3B, RIC8B,
ENSG00000257545, TCTN1, TRAFD1, AC078880.4, AC078880.2, SNRPGP18, LINC00173, AC083806.3, AC083806.2, FBXO21, AC026367.2, LINC00934, RNU4-1, COQ5, RNF10, LOC128071547, LINC01089, ZCCHC8, KNTC1, AC061709.2, ENSG00000256906, ZNF84, ZNF268, H2BP6, LINC00327,
RNF6, AL138966.2, AL159978.1, LNX2, LINC00365, ENSG00000232117, LINC00385, ENSG00000279499, UBE2L5, HMGB1, AL353648.1, RXFP2, AL138820.1, AL139383.1, RFC3, SMAD9, ENSG00000226161, ALG5, EXOSC8, RN7SKP1, PRDX3P3, ENSG00000235550, COG6, ELF1, ENSG00000271216,
TSC22D1, ENSG00000225727, GPALPP1, SIAH3, ZC3H13, CPB2-AS1, ENSG00000205105, LINC01198, NAP1L4P3, AL392048.1, FNDC3A, SETDB2, MIR16-1, ENSG00000274878, MIR15A, ENSG00000233672, RN7SL320P, RPL13AP25, MTCO2P3, ENSG00000288765, ENSG00000232105, LOC105370232, ENSG00000229910, RPL12P34, ENSG00000288330,
ENSG00000233460, LINC00393, ENSG00000289644, LINC00347, COMMD6, ENSG00000261553, LOC124903183, RN7SL810P, EDNRB, AL139002.1, LOC780529, RNA5SP33, SPRY2, ENSG00000229246, AL590807.1, DPPA3P3, ENSG00000237148, AL355481.1, SLITRK5, MIR4500HG, AL445647.1, LINC00373, RPL29P29, ENSG00000236176, LOC124903257,
LINC00559, MIR17HG, MIR92A1, MIR20A, MIR18A, MIR19A, MIR19B1, MIR17, GPC5, ENSG00000232885, LOC105370315, CLDN10, ENSG00000234267, AL442067.1, ENSG00000229975, MIR4705, LOC107984588, AL137246.2, LOC105370340, ENSG00000275502, DAOA-AS1, AL138701.2, ENSG00000272274, AL445649.1, AL136964.1,
AL359436.1, ENSG00000223617, LINC00676, IRS2, AL139384.2, PROZ, OR4K2, ENSG00000290702, OR4K14, RNASE9, OR6S1, AL133371.1, RPGRIP1, TRAV11, ENSG00000256221, TRAJ50, TRAJ51, TRAJ42, TRAJ41, TRAJ34, TRAJ33, TRAJ32, TRAJ27, TRAJ24, TRAJ23,
TRAJ21, TRAJ20, TRAJ4, TRAJ3, DAD1, ENSG00000279656, PABPN1, NGDN, RNA5SP383, AL136295.7, NFATC4, NOVA1-DT, AL110292.1, G2E3-AS1, RNU6-541P, DTD2, ENSG00000203546, RNU6-8, BAZ1A, SRP54, BRMS1L, AL162311.3, SLC25A21, SLC25A21-AS1, ENSG00000289687,
LOC112268136, GEMIN2, LOC105370460, LRFN5, DORIP1, ENSG00000258633, FKBP3, FANCM, ENSG00000258392, MDGA2, RPL32P29, SOS2, ENSG00000258577, AL358334.4, TMX1, GNG2, RTRAF, AL139317.3, GNPNAT1, GNPNAT1-DT, CNIH1, SOCS4, WDHD1, LINC00520, TMEM260,
ENSG00000258563, ENSG00000258556, HIF1A, ESR2, AL161756.1, AL157997.1, ENSG00000258796, HMGB1P34, ENSG00000274666, AL133370.1, ACTN1, ADAM20, MED6, RN7SL77P, AC004974.1, ENSG00000133961, MIR4505, ACYP1, ENSG00000280078, ESRRB, SPTLC2, AC008056.1, STON2, ENSG00000258743, ENSG00000258549,
LINC02316, HISLA, SPATA7, RNU4-22P, EML5, AL121768.1, TTC8, FOXN3, TDP1, LINC02287, RNU6-1258P, ENSG00000279593, GSC, ENSG00000285205, GLRX5, SNHG10, BDKRB1, AL132719.1, AL162151.3, EML1, ENSG00000289278, SNORD113-6, SNORD114-3, SNORD114-10, SNORD114-11,
SNORD114-13, SNORD114-12, SNORD114-14, SNORD114-15, SNORD114-22, SNORD114-31, LOC124903422, LOC124903421, RPL23AP11, IGHJ6, ENSG00000289598, IGHV3-66, IGHVIII-67-2, MIR4508, ENSG00000224078, ENSG00000260159, GOLGA8J, ZNF770, DPH6, DPH6-DT, MIR4510, LOC105370769, ENSG00000259280, ENSG00000288808, TSLIG3B,
AC022929.1, ENSG00000137843, KNL1, RHOV, ENSG00000274798, RNU6-1169P, TYRO3, ENSG00000259838, TMEM87A, GANC, TRIM69, AC122108.2, RN7SKP101, ENSG00000287439, AC022467.1, SHC4, GALK2, COPS2, ENSG00000259467, FGF7, RNA5SP394, GABPB1, ENSG00000244879, GABPB1-IT1, ENSG00000242737,
ENSG00000259773, AC073964.1, AC066613.1, WDR72, RSL24D1, RAB27A, AC018926.2, PIGB, PIGBOS1, PYGO1, ENSG00000285805, PRTG, AC090518.1, AC090517.2, AC012653.2, LIPC, MINDY2, MINDY2-DT, BNIP2, ENSG00000259238, RORA-AS2, TLN2, ZNF609, AC100830.2, AC100830.3,
RAB11A, LINC01169, MAP2K5, RNU6-1, ITGA11, ENSG00000271232, TLE3, LRRC49, NR2E3, RNA5SP399, PARP6, NEO1, LOC124900366, ENSG00000260103, IDH3A, AC027228.2, ENSG00000287408, ZFAND6, TMC3, LOC105370921, AC060809.1, ENSG00000259569, MFGE8, LINC01585, VPS33B,
VPS33B-DT, AC068831.6, ENSG00000284946, CRAT37, ENSG00000289066, ENSG00000258627, ENSG00000258754, NR2F2-AS1, NR2F2, SCDAL, AC118658.1, CERS3, LINC02348, OR4G6P, FAM234A, PERCC1, PGP, LOC101929566, AC005736.2, HMOX2, NMRAL1, ENSG00000259963, RBFOX1, NOMO1, NOMO2,
CCP110, ENSG00000257408, ENSG00000260905, PALB2, DCTN5, ENSG00000263326, LCMT1, LCMT1-AS1, AC145285.6, RABEP2, ENSG00000290680, HIRIP3, INO80E, ZNF785, ZNF267, LOC388248, ENSG00000277304, ARHGAP23P1, ENSG00000290419, ENSG00000270401, RARRES2P5, ENSG00000259897, RARRES2P6, RARRES2P9, FRG2IP,
ENSG00000260812, ENSG00000260341, HDIP1, ENSG00000279509, ENSG00000259918, ENSG00000261190, ENSG00000279779, AC007333.2, ENSG00000279427, ENSG00000252569, AC007907.1, AC007491.1, AC109462.3, RPL31P56, ENSG00000261439, PSME3IP1, KATNB1, ENSG00000260186, LOC105371296, RPS27P27, RPS27AP16, RPS15AP34, ENSG00000259846, TK2, NAE1,
PSKH1, LOC124903808, AC026474.1, NFAT5, MIR1538, RN7SL520P, CPHXL, RNA5SP430, ENSG00000261313, ENSG00000260223, CNTNAP4, AC010528.2, ENSG00000287694, AC106729.1, ENSG00000279856, AC079414.3, AC092130.1, CMC2, NR3C1P1, ENSG00000260498, AC126696.1, ENSG00000205018, ENSG00000261226, ANKRD11, ENSG00000197912,
AC090617.1, ENSG00000278941, PFN1, DHX33, ENSG00000262099, SOX15, RANGRF, MYH10, AC087501.1, MYH8, MAP2K4, COX10-DT, LOC101928475, ALKBH5, SLC47A1P1, KCNJ12, ENSG00000284263, ENSG00000264930, RNU6-920P, ENSG00000290928, ATAD5, RPS17P3, EVI2B, RNU6-1134P, ENSG00000264373,
AC011824.1, ENSG00000263435, SLFN14, AC015911.9, ZNHIT3, ENSG00000275613, AC243571.2, DDX52, CDK12, PNMT, KRT28, KRTAP2-5P, EIF1, RNU7-97P, HSD17B1-AS1, PLEKHH3, RPL27, LINC00910, ENSG00000288909, RNU6-470P, AC007993.2, G6PC3, DBF4B, DCAKD, HEXIM1,
AC142472.1, ENSG00000289729, RDM1P2, WNT3, ENSG00000262879, AC018521.4, ENSG00000289599, AC091180.5, ANKRD40, ENSG00000278963, TOB1, TOB1-AS1, AC005920.4, ENSG00000262271, RN7SKP14, ENSG00000263096, TMEM100, AC106858.1, MTMR4, SEPTIN4-AS1, ENSG00000289147, LOC124904154, ENSG00000290039, PPM1E, TRIM37,
MIR454, MIR301A, PRR11, SKA2, YPEL2, RNU4-13P, TUBD1, RPS6KB1, ENSG00000267678, LINC01999, BCAS3, LINC02875, AC018628.2, AC005972.3, ENSG00000272383, AC015923.1, AC005828.2, ENSG00000271749, CYB561, STRADA, CCDC47, DDX42, SMARCD2, AC037487.1, AMZ2P1,
GNA13, ENSG00000266707, ENSG00000266117, ENSG00000290646, AC005332.7, PRKAR1A, ABCA9, ABCA10, ABCA5, CASC17, SOX9, SOX9-AS1, ENSG00000227036, OTOP3, MRPL58, JPT1, TMEM94, MXRA7, AC005837.4, LINC00868, ENSG00000279600, RPTOR, ENSG00000289764, CHMP6, MIR4740,
NPLOC4, TSPAN10, AC145207.6, AC132872.1, LINC01970, AP002478.2, LOC121725015, LOC124904242, AP005900.1, ENSG00000266149, AP005899.1, AP005271.1, AP005120.1, AC006557.3, GREB1L, SNRPD1, AC106037.2, CTAGE1, RPS4XP18, RNU6-1032P, LAMA3, AC090772.2, OSBPL1A, HRH4, AC007922.3,
PSMA8, KCTD1, CDH2, AC006249.1, RNU6-1050P, AC116447.1, AC007998.4, RPRD1A, AC100781.1, LOC101927879, LOC101927857, ENSG00000267101, SLC14A2, ENSG00000267097, ENSG00000288545, ME2, C18orf54, AC007673.1, WDR7, TXNL1, ONECUT2, LOC105372146, LOC101927404, AC007631.1, AC023394.1,
CDH19, ENSG00000265936, ENSG00000264444, AC090337.2, AC026585.1, RTTN, LOC105372180, ENSG00000271313, CBLN2, TIMM21, FBXO15, AC090398.1, CYB5A, TSHZ1, MBP, ENSG00000264736, RNU6-655P, LOC124904332, PARD6G-AS1, TMEM259, RNU6-2, REEP6, PCSK4, SPPL2B, LSM7,
ZNF554, ZNF77, MFSD12, AC005786.2, MPND, MYDGF, ENSG00000267550, CD320, AC011451.1, ANGPTL6, RAB3D, TMEM205, CCDC159, AC008543.3, GET3, MIR6515, YJU2B, AC008686.1, MPV17L2, LSM4, ENSG00000279039, ENSG00000288815, ENSG00000269012, ENSG00000289297, ZNF714,
ZNF431, ENSG00000268995, ZNF708, ZNF738, ZNF493, ZNF429, ZNF675, AC005381.1, AC079466.2, URI1, ENSG00000266910, ENSG00000267692, ENSG00000243864, KCTD15, PDCD2L, ENSG00000226510, ZNF146, ZNF565, ZNF529, ZNF529-AS1, ZNF420, AC010632.1, ZNF585B, ZNF573, ENSG00000267422,
RAB4B, ENSG00000171570, CYP2G1P, CYP2B7P, CYP2G2P, ENSG00000269800, ENSG00000278917, ENSG00000279103, CEACAM22P, ZNF296, ERCC1, OPA3, ZC3H4, CARD8, CARD8-AS1, SNRNP70, COX6CP7, FCGRT, LRRC4B, ZNF649, ZNF766, VN1R6P, CNOT3, DNAAF3, LOC124904795,
ZNF524, FIZ1, EPN1, ZNF547, TRAPPC2B, ENSG00000268133, ZNF329, SH3YL1, TMEM18, AC144450.1, ENSG00000290112, MIR7158, LOC100506274, ID2-AS1, YWHAQ, RRM2, HPCAL1, RNU7-176P, ROCK2, RNU6-1081P, AC073062.1, RNU6-1288P, AC068286.2, AC008164.1, LOC124900534,
TTC32, ENSG00000271991, AC023137.1, AC115619.1, ENSG00000271629, LOC100507562, AC009411.1, ENSG00000234207, SNORD14, ENSG00000237953, AC074011.1, CLIP4, ENSG00000278908, AC009305.1, AL121655.1, DPY30, ENSG00000288937, RNU6-647P, ENSG00000289727, ENSG00000230046, MIR558, RNA5SP92, ENSG00000119812, ENSG00000286415, AC079352.1,
ENSG00000235009, HNRNPLL, ENSG00000235586, GALM, GEMIN6, AC018693.1, CDKL4, ENSG00000289013, LINC01913, AC010883.1, THADA, ENSG00000226972, PREPL, SIX2, AC093833.1, SRBD1, STON1, ELOBP3, NRXN1, AC007682.1, AC139712.3, AC010967.2, ENSG00000115239, ACYP2, ENSG00000289065,
ENSG00000289627, RNU6-433P, ENSG00000290071, AC012358.3, PNPT1, FANCL, AC007250.1, ENSG00000233723, LOC644456, AC007179.1, RNA5SP94, XPO1, B3GNT2, EHBP1, RPL27P5, VPS54, PELI1, ENSG00000288932, ENSG00000226756, ENSG00000288986, RN7SL341P, ENSG00000232046, C1D, LOC100421347, NFU1,
ENSG00000289250, ENSG00000233971, STAMBP, DGUOK, ENSG00000257800, SLC4A5, DCTN1, LINC01291, TACR1-AS1, MRPL19, AC005034.2, AC068616.1, ENSG00000214429, ENSG00000234877, RNU6-812P, RNU6-827P, CTNNA2, LRRTM1, ENSG00000226860, LINC01809, ENSG00000228225, MRPL35, LOC124900517, KDM3A, ENSG00000291126,
STARD7, ENSG00000204685, AC092675.1, TSGA10, LOC124908058, ENSG00000279904, ENSG00000288565, ENSG00000237666, AC108868.2, LINC01886, LINC01885, SULT1C3, ENSG00000225398, PGM5P4-AS1, MIR4782, AC104653.2, LINC01191, LOC124907878, STEAP3, MTCO3P43, MTATP6P26, RNU4ATAC, ENSG00000265451, RNU6-1147P, ENSG00000232474,
AC114763.2, ENSG00000279166, AC012501.2, ENSG00000289488, RBMS1, FIGN, TTC21B, SCN1A, ENSG00000236107, XIRP2, RNU7-148P, PPIG, ENSG00000213160, MYO3B, ENSG00000128692, ERICH2, HAT1, CHN1, HOXD3, PPIAP67, ENSG00000237053, LOC105373757, AC074286.1, NFE2L2, PDE11A-AS1,
ENSG00000238082, ENSG00000237298, CWC22, RNU6ATAC19P, DNAJC10, NUP35, ENSG00000177855, AC093639.3, ENSG00000286980, AC097500.1, ENSG00000231739, AC133106.1, AC013439.2, ENSG00000223824, MSTN, AC093388.1, NEMP2, NEMP2-DT, STAT1, RNU6-1045P, ENSG00000278406, LOC100419812, LINC01825, AHCYP5, ENSG00000230482,
ENSG00000225979, MARS2, SEPHS1P6, FTCDNL1, LOC101927687, C2orf69, MTCO2P16, MTND3P16, MPP4, CDK15, AC064836.4, LOC100419679, ENSG00000204196, NDUFS1, EEF1B2, ENSG00000279220, KLF7, AC083900.1, CRYGC, PTH2R, CPS1, CPS1-IT1, LINC01953, RPL5P8, AC012462.2,
LINC00607, ENSG00000233581, FEV, ENSG00000278083, ENSG00000233299, DOCK10, NYAP2, MFF, MFF-DT, ENSG00000250011, HTR2B, RNU6-107P, USP40, LOC101927896, RNU7-127P, AC145625.2, AC124861.2, AL034548.2, ZNF343, ENSG00000256566, TMEM230, ENSG00000215589, CRLS1, MCM8-AS1, MIR8062,
TMX4, PAK5, ANKEF1, ENSG00000230990, AL109837.3, LINC00687, TASP1, AL049794.2, RBBP9, CFAP61, CRNKL1, LINC00237, XRN2, AL117332.1, AL035252.3, AL121772.3, ENSG00000282842, ENSG00000238151, TPX2, ENSG00000289492, SUN5, CDK5RAP1, ENSG00000288878, CBFA2T2, AL031668.1,
EIF2S2, ASIP, EDEM2, ENSG00000289872, RNU4-40P, RPN2, GHRH, AL031651.1, AL359555.1, RPS3P2, RNA5SP484, ENSG00000272407, LOC100419859, CHD6, DBNDD2, ENSG00000215448, AL121888.2, AL121888.1, SLC9A8, UBE2V1, LINC01273, ENSG00000234821, ENSG00000199218, ENSG00000235415, ENSG00000236352,
AL109829.1, VAPB, ATP5F1E, ENSG00000289837, FAM217B, ENSG00000228340, LIPI, ASMER1, ENSG00000235609, LINC02920, MIRLET7C, RNU1-98P, LINC01549, AP000432.1, CHODL, ENSG00000230198, AP001136.1, NCAM2, MIR6130, RNU2-55P, LOC105372747, LINC01684, LINC01689, RN7SKP236, RNA5SP489,
LINC00158, LOC105372753, ENSG00000178457, LINC01695, ENSG00000232687, MRAP, URB1, ENSG00000256073, IFNAR2, VPS26C, AP001412.1, KCNJ6, ENSG00000223608, RPL23AP12, GET1, GET1-SH3BGR, ABCG1, AP001053.1, LINC01694, ENSG00000235992, ENSG00000189295, USP18, ENSG00000229107, ZNF280A, ENSG00000253590,
ENSG00000211676, FAM230I, LOC124900476, SPECC1L, SPECC1L-ADORA2A, LHFPL7, AL008638.4, THOC5, OSBP2, SFI1, LINC01643, ACO2P1, HMGXB4, CARD10, GGA1, PLA2G6, MGAT3-AS1, ENTHD1, GRAP2, ST13, RANGAP1, ZC3H7B, SREBF2, SMIM45, LOC101927344,
POLDIP3, Z93241.1, RNU12, TTLL12, PHF21B, NHIP, LINC01266, AC087427.1, ENSG00000144455, LOC124906209, RPL32, MIR563, AC090948.3, RBISP6, ENSG00000228956, ENSG00000231304, ZNF385D-AS2, RNU6-922P, RNA5SP125, ENSG00000235493, ENSG00000288926, CNOT10, ENSG00000289420, RNU6ATAC4P, GOLGA4,
GOLGA4-AS1, MRPS31P1, CTNNB1, ACKR2, AC099329.2, ENSG00000290317, KRABD1-AS1, KRABD1, POMGNT2, ENSG00000230530, SLC6A20, ENSG00000288720, SCAP, DUSP7, GNL3, PBRM1, LOC124900563, CACNA2D3, ENSG00000240708, TASOR, IL17RD, HESX1, APPL1, SNRPB2P1, AC093418.1,
RPL10AP6, PTPRG-AS1, ENSG00000241101, ENSG00000239926, SLC25A26, EOGT, ENSG00000244513, EIF4E3, LINC00877, AC112219.2, PDZRN3, ENSG00000278934, ENSG00000241622, ROBO2, RNU6-386P, RPS12P6, MIR3923, ENSG00000243877, HYDINP1, LINC02050, ENSG00000242828, AC107302.2, AC132660.2, ENSG00000239519, RNU6-1129P,
CGGBP1, C3orf38, STX19, HNRNPKP4, ENSG00000290819, OR5AC4P, OR5H1, OR5H14, AC117460.1, ENSG00000285635, AC129803.1, TBC1D23, LNP1, ENSG00000243495, ZBTB11, ZBTB11-AS1, CEP97, RDUR, RNU6-461P, TUBBP11, AC131237.1, MTCO3P35, MTND5P16, MTATP6P22, MTND1P16,
MTND6P6, MTCO1P35, DUBR, ENSG00000239828, LINC00635, ENSG00000279277, LINC01215, TRAT1, GUCA1C, LINC00488, AC063923.2, TAGLN3, ENSG00000283669, BTLA, CD200R1, ZBTB20, ZBTB20-AS4, AC026341.2, LINC02024, GPR156, LRRC58, BTNL12P, POLQ, GOLGB1, ENSG00000288868,
FAM162A, CCDC14, KALRN, UMPS, ENSG00000288713, DNAJB6P7, ENSG00000242001, LINC02614, PRR23E, LINC01471, ENSG00000282975, DNAJB8-AS1, MBD4, IFT122, LOC100420298, NPHP3-AS1, AC080128.2, ANAPC13, CEP63, ENSG00000288700, RNA5SP141, NCK1, NCK1-DT, AC016252.1, ENSG00000286396,
ENSG00000276304, PISRT1, COPB2-DT, TRMT112P5, ZBTB38, AC131210.1, ENSG00000280397, ENSG00000244358, AC107021.2, ENSG00000241358, PLSCR1, RNU6-428P, LINC02032, CPB1, HMGB1P30, TM4SF18, RNU6-720P, PFN2, ERICH6, ERICH6-AS1, ENSG00000239265, ENSG00000289315, MBNL1, LINC03109, ENSG00000238755,
LOC124900552, MME, TIPARP, LEKR1, RN7SKP177, VEPH1, ENSG00000279311, ENSG00000243116, LINC01100, IL12A-AS1, TRIM59, LOC124900554, SPTSSB, AC131211.1, AC128685.1, MIR1263, BCHE, SSBL6P, ZBBX, SERPINI2, ENSG00000239238, HMGN2P26, GOLIM4, RNU2-20P, AC007849.1,
AC078795.2, AC078795.3, AC073288.2, RPL22L1, MTCO1P58, TMEM212, RPS27AP8, LINC02068, ENSG00000201458, NLGN1, RN7SKP234, RPL8P4, TBL1XR1, LINC00578, LINC02015, ENSG00000270321, LOC105374235, KCNMB2, ZNF639, MRPL47, ENSG00000243799, ENSG00000242140, SOX2-OT, RNU6-4P, ENSG00000237806,
ENSG00000276074, RN7SKP265, LINC01206, KLHL24, EEF1A1P8, EIF2B5, ENSG00000272721, AC107294.1, MIR5588, SENP2, MIR548AQ, ENSG00000234548, ENSG00000233565, SST, ENSG00000288794, ENSG00000224563, UTS2B, FGF12, AC092966.1, ATP13A4, ENSG00000225473, OPA1, EEF1A1P23, ENSG00000225742, CPN2,
ATP13A3, FBXO45, WDR53, PIGX, CEP19, AC016949.1, ENSG00000272989, LRCH3, AC055764.2, ENSG00000232783, ENSG00000290936, RGS12, SLC2A9, ENSG00000286888, MIR218-1, KCNIP4-IT1, AC092440.1, PPARGC1A, SMIM20, RBPJ, IGBP1P5, ENSG00000250038, LOC124900885, ENSG00000244031, ENSG00000288940,
AC097535.1, AC110790.1, AC093746.1, ENSG00000288073, TLR1, RNA5SP159, LINC02265, LIMCH1, ENSG00000249216, AC105389.1, ENSG00000285454, LOC105374428, RN7SKP82, ENSG00000250863, RPL21P52, RNU6-838P, SLC10A4, ZAR1, OCIAD1, OCIAD2, ENSG00000248583, SCFD2-AS1, ENSG00000229585, PDGFRA, CLOCK,
CEP135, EXOC1-AS1, AASDH, ENSG00000269921, SPMAP2L, ADGRL3, LINC02232, EPHA5, AC110809.1, RPS23P3, STAP1, GNRHR, TMPRSS11F, TMPRSS11E, ENSG00000198277, ENSG00000251427, LOC100422022, ENSG00000250612, SULT1D1P, CSN1S1, RUFY3, RNU6-784P, AC009570.1, ADAMTS3, ALB,
UMLILO, INKILN, ENSG00000249051, SCARB2, RNU6-1000P, CCDC158, CCNI, ENSG00000289496, CNOT6L, LIN54, COPS4, RNU6-469P, AC108021.1, PTPN13, ENSG00000251411, C4orf36, DMP1-AS1, SPP1, RNU6-112P, NAP1L5, FAM13A, AC097478.2, AC097478.3, SNCA, BMPR1B,
RAP1GDS1, ENSG00000214559, ADH4, ADH1B, ENSG00000279098, BANK1, NFKB1, UBE2D3, CISD2, AC004047.1, CXXC4, AC004069.1, ENSG00000216425, ENSG00000250740, ENSG00000288691, ALPK1, NEUROG2, ZGRF1, ANK2, ANK2-AS1, ENSG00000251308, KRT18P21, ACTN4P1, TRAM1L1, ENSG00000223605,
RPSAP35, USP53, PDE5A, NDNF, CCNA2, SPRY1, MIR2054, ENSG00000223620, LINC02615, ENSG00000281369, SCLT1, C4orf33, LINC02466, LINC02465, ENSG00000280059, ENSG00000250213, LINC01256, ENSG00000241411, LOC124900883, LINC02511, LINC02172, AC131956.1, SLC7A11, ENSG00000250195, RNU6-1074P,
RNU6-1214P, MGST2, ENSG00000290022, MAML3, LSM6, AC097372.1, LINC02507, PRMT9, RFPL4AP4, RNU7-197P, RNU6-1230P, LRBA-AS1, MAB21L2, LRBA, FHIP1A, AC023424.3, TMEM154, AC079298.2, ENSG00000249924, MAP9, GUCY1A1, AC096736.3, ENSG00000280284, LINC02433, ENSG00000249627,
ENSG00000177803, ENSG00000270960, FAM218A, MIR578, RNA5SP170, ANXA10, PALLD, AC080188.1, RNY4P17, ENSG00000289249, CLCN3, ENSG00000229204, ENSG00000198948, RNU6ATAC13P, LINC02504, LINC02174, ENSG00000288025, RPL5P11, ENSG00000213370, LINC02268, AC012055.1, ENSG00000289179, AC105914.2, WDR17, LOC124900182,
SPATA4, ENSG00000249084, AC103879.1, RNU1-45P, ENSG00000248770, RN7SKP13, ENSG00000251433, CLDN22, LINC02363, AC099343.2, MIR3945HG, SNX25, SORBS2, RPSAP70, CYP4V2, FLJ38576, F11, ENSG00000250971, ENSG00000249742, AC026719.1, SEMA5A-AS1, AC026787.1, LINC02112, ENSG00000278874, ENSG00000280016,
AC034229.1, AC034229.4, TAF11L11, TAF11L12, H3P21, TAF11L13, LOC124900199, ENSG00000248766, AC091946.2, ENSG00000213430, AC091885.2, CDH10, ENSG00000245662, ENSG00000279531, ENSG00000279869, RNU4-43P, LINC02103, RNU6-358P, NPR3, AC025754.1, LOC124901220, MIR580, RNA5SP181, SLC1A3, RN7SL37P,
GDNF, LIFR-AS1, MIR3650, ENSG00000248651, AC093277.1, RNU7-161P, TMEM267, AC114956.3, RN7SL383P, AC114954.1, ENSG00000271455, ENSG00000270830, AC022433.1, IL6ST-DT, ANKRD55, LNCBRM, LINC02101, RAB3C, NDUFB4P2, SMIM15, ENSG00000251279, LINC03122, AC008877.1, IPO11, LRRC70,
RN7SL169P, TRAPPC13, SHLD3, ENSG00000269961, MAST4, ENSG00000229666, AC010280.1, AC010273.3, AC093523.1, ENSG00000249352, ENSG00000220986, SNORA50D, KGD4, CCDC125, CDH12P2, PMCHL2, TNPO1, ARHGEF28, ENC1, ENSG00000251078, LOC100996384, AC108482.1, ARSB, ENSG00000251675, ENSG00000227087,
ATG10, RPS23, ENSG00000205464, EDIL3, EDIL3-DT, AC016550.1, COX7C, AC008539.1, RASA1, ENSG00000249362, MEF2C, CETN3, CETN3-AS1, LYSMD3, ARRDC3-AS1, ENSG00000250049, ENSG00000248528, AC114980.1, ARB2A, RNU6-308P, ARSK, SKIC3, RHOBTB3, AC008840.1, GGCTP1,
ENSG00000251513, AC122697.1, ENSG00000249515, ENSG00000250391, AC099487.1, LINC00491, LOC105379104, GIN1, MACIR, AC010406.1, NUDT12, LOC101930276, MIR548F3, LOC124900207, WDR36, AC008572.1, CAMK4, STARD4-AS1, MCC, TRIM36, FEM1C, SEMA6A, SEMA6A-AS2, RPL35AP15, RNU6-718P,
SNCAIP-AS2, ENSG00000289054, CEP120, LOC107986448, ZNF608, AC109464.2, AC109471.1, LMNB1, LMNB1-DT, MARCHF3, ENSG00000250329, LYRM7, ENSG00000224431, LINC02863, RAD50, WSPAR, ENSG00000271128, RNU6-1311P, SEC24A, IL9, AC002428.1, LOC124901075, AC109439.2, PKD2L2, ENSG00000250159,
AC135457.1, LOC124900208, PCDHA9, PCDHGA10, DIAPH1-AS1, ARHGAP26, ENSG00000279130, LARS1, RBM27, RBM27-POU4F3, JAKMIP2, GRPEL2, ENSG00000285736, CSNK1A1, RPS14, DCTN4, LINC01470, THG1L, AC136424.2, GABRB2, ENSG00000224012, ENSG00000253660, AC011369.1, ENSG00000254192, SPDL1,
INSYN2B, ENSG00000290019, CREBRF, LINC01484, RPL12P22, NSG2, AC025752.1, MSX2, UNC5A, FAM153CP, ZNF879, RUFY1, HNRNPH1, CANX, AC008443.4, AC008443.9, ANKRD18FP, LINC02525, AL138831.2, ENSG00000288904, SSR1, EEF1E1, LOC105374910, ENSG00000265818, TMEM14B-DT,
MAK, AL139807.1, RN7SKP204, RANBP9, AL022396.1, ENSG00000217078, AL137003.2, ENSG00000289863, CDKAL1, LOC105374971, LOC105374974, DCDC2, C6orf62, LINC02828, H2AC6, H2BC4, ENSG00000291336, H4C4, H3C4, H2AC7, H2BC7, ENSG00000282988, H2BC8, H2AC8, H3C5P,
BTN3A2, BTN3A1, RNU6-502P, H2BC11, H2AC11, H2BC12, H2AC12, H2BC13, ENSG00000217862, H2BC14, H2AC14, H2BC15, H2AC15, H2BC16P, H2AC16, ZSCAN23, ENSG00000224157, ENSG00000204709, OR2W1-AS1, ENSG00000290479, OR5V1, POLR1H, POLR1HASP, ENSG00000278773, C2,
EHMT2, HCG25, ENSG00000289975, CYCSP55, RNY3P15, TCP11, PPARD, KCTD20, PXT1, ENSG00000229559, ZFAND3-DT, GLO1, SAYSD1, KIF6, TFEB, ATP6V0CP3, CNPY3, ENSG00000287825, ENSG00000219222, ENSG00000226558, MAD2L1BP, SUPT3H, LOC100420052, AL391538.1, DEFB133,
DEFB112, TIAL1P1, RPS15AP20, RN7SL580P, GSTA5, GCLC, ENSG00000220635, ENSG00000224984, DST, ENSG00000226803, PRIM2, ENSG00000218890, LOC100128293, ADGRB3, ENSG00000232389, LINC00472, MIR30A, MEI4, ENSG00000230309, AL356776.2, ENSG00000231533, LCA5, AL391840.3, AL132875.3, LAP3P1,
CEP162, ENSG00000287294, ENSG00000220291, SNHG5, ENSG00000220831, ZNF292, RNGTT, ENSG00000280277, ENSG00000289931, PM20D2, PM20D2-AS1, ENSG00000287789, MAP3K7, AL138731.1, EPHA7, ENSG00000289081, ENSG00000252249, FUT9-DT, RN7SL797P, ENSG00000233797, MIR2113HG, GRIK2, ENSG00000287397, ENSG00000217120, AL590608.1,
MIR587, CD24, RNY3P11, WASF1, CDC40, AMD1, SLC60A2, SLC60A2-DT, ENSG00000229276, REV3L, TRAF3IP2-AS1, TRAF3IP2, ENSG00000225580, ENSG00000236347, MROCKI, AL050331.2, DSE, RSPH4A, PLN, CEP85L, ENSG00000225549, SERINC1, PKIB, ENSG00000279114, LOC124901391,
CLVS2, NCOA7, LOC100421775, MOXD1, TAAR8, SLC18B1, AL024497.1, TARID, SGK1, ALDH8A1, AHI1, AHI1-DT, HMGB1P17, PDE7B-AS1, MAP3K5, NHEG1, ENSG00000230533, CCDC28A, CCDC28A-AS1, ENSG00000272446, FILNC1, MIR4465, ENSG00000234147, AL023584.1, MRPL42P3,
UTRN, ENSG00000217195, SHPRH, ENSG00000217824, PPIL4, RNU7-3P, LATS1, LRP11, RAET1E-AS1, RNA5SP223, VIP, ENSG00000217372, MTCO2P31, RPS4XP8, TIAM2, AL596202.1, SNORD28B, RN7SL173P, SYTL3, RNU6-293P, FNDC1-IT1, ENSG00000220913, AGPAT4, PACRG, ENSG00000288696,
AL590302.2, AL590302.1, WDR27, C6orf120, ENSG00000285733, LINC03014, LINC03015, AC093627.7, UNCX, CHST12, ENSG00000290091, LOC107986763, COL28A1, RPL23AP51, NXPH1, LOC124901860, THSD7A, TMEM106B, AC011287.2, AC006458.1, AC006041.1, CRPPA, ANKMY2, BZW2, AC073333.1,
RAD17P1, LOC105375170, MIR1302-6, ENSG00000226522, FERD3L, POLR1F, ENSG00000234513, HYCC1, ENSG00000232627, IGF2BP3, ENSG00000228953, FAM221A, AC006026.3, NPVF, ENSG00000290106, CBX3, SNX10-AS1, TAX1BP1, CREB5, LSM5, DPY19L1, ENSG00000287249, SEPTIN7, ENSG00000270889, AC007349.2,
ELMO1, STARD3NL, ENSG00000236015, AC004837.3, AC004837.2, ENSG00000188185, LOC100422519, ENSG00000233225, PSMA2, MRPL32, ENSG00000256646, COA1, POLM, OGDH, PPIA, SNORA9, FASTKD4, IGFBP3, ENSG00000233952, HUS1, DDC-AS1, AC006478.2, LOC124900240, ENSG00000232418, VSTM2A,
LOC124901635, RNU6-1125P, SNORA22B, ZNF680, ENSG00000213642, BNIP3P44, ZNF107, ZNF138, MTDHP1, ERV3-1, LINC00174, LOC105375341, GTF2IRD1, PHTF2, TMEM60, RNU6-530P, MAGI2-AS3, GNAI1, AC003988.1, SEMA3C, HGF, CACNA2D1-AS1, ENSG00000230617, SEMA3E, DBF4,
CFAP69, ENSG00000289836, ENSG00000280440, GATAD1, TMBIM7P, AC007566.1, GNGT1, RPS3AP25, ENSG00000230682, RNU6-364P, SDHAF3, ZNF789, NYAP1, RN7SL549P, FBXL13, NFE4, SLC26A5, SLC26A5-AS1, ENSG00000288914, ENSG00000289360, ENSG00000242154, LAMB1, LRRN3, LSMEM1, AC106873.1,
ENSG00000004866, MIR6132, MTND4P6, MTCYBP6, ENSG00000224136, CPED1, ENSG00000213310, AC004594.1, RNU6-102P, ENSG00000234071, AC000372.1, MIR592, LINC03012, AC018635.2, METTL2B, IMP3P2, ZC3HC1, TMEM209, SSMEM1, CEP41, MKLN1-AS, ENSG00000223436, AC009365.4, LOC729998, RPS15AP23,
LRGUK, ENSG00000273297, CALD1, AGBL3, AC083870.1, CYREN, AC083862.3, ENSG00000276067, LOC105375523, LOC124900235, NDUFB2, BRAF, SSBP1, WEE2-AS1, MTND2P5, MTND1P3, ENSG00000242771, TRBV6-5, TRBVB, TRBV30, ENSG00000289938, TMEM139, OR2A25, ENSG00000239967, TPK1,
ENSG00000280144, ENSG00000274127, RN7SL72P, AC006974.1, ENSG00000213210, C7orf33, RNY3, RNY1, GHET1, REPIN1, LOC728743, ENSG00000240132, XRCC2, AC024730.1, ENSG00000288985, AC129915.3, ENSG00000249898, ENSG00000248538, MSRA, DEFB130A, VPS51P19, MIR3926-1, MIR3926-2, AC019270.1, DLC1,
RNA5SP255, RN7SL474P, MTMR7, MTUS1, PCM1, PSD3, SLC18A1, AC018541.1, ENSG00000254272, LOC105379321, CHMP7, ENSG00000271118, CDCA2, STMN4, LINC00589, LOC101929470, TEX15, NRG1, LOC128092250, TTI2, SNORD13, DUSP26, AF279873.3, AC124067.2, LOC100420403,
VDAC3, ENSG00000248347, ENSG00000253817, ENSG00000289275, LOC105375826, SNTG1, ENSG00000289095, RNU6ATAC32P, ENSG00000253114, ENSG00000287301, AC104350.1, AC091173.1, ENSG00000254119, RN7SKP135, AC069133.1, LOC107986951, ENSG00000254557, ENSG00000287230, LACTB2, XKR9, ENSG00000285579, EYA1, LOC124900257, STAU2-AS1, ELOC,
GDAP1, AC103952.1, PI15, AC011632.1, ENSG00000270866, ZFHX4, AC062004.1, LOC101927040, RN7SL41P, LOC105375924, ENSG00000253677, LOC101927141, LINC01419, ENSG00000254212, LOC100422614, RBIS, CA1, WWP1, CNBD1, AC037450.1, ENSG00000289502, LRRC69, RN7SKP231, AF181450.1, RUNX1T1,
TRIQK, AC010834.1, UQCRB, ENSG00000253105, PABPC1, AC027373.1, AP002907.1, AC012213.4, AC087620.1, ENSG00000243287, NUDCD1, SYBU, AC025366.1, MTCO1P47, LINC01608, ENSG00000227514, EIF3H, RAD21, RAD21-AS1, MIR3610, DEPTOR, ENSG00000245330, COL14A1, HAS2-AS1, LINC02855,
AC068228.3, AC090198.1, RN7SL329P, AC084116.2, ENSG00000254275, LOC124900265, CYRIB, ENSG00000253720, DNAAF11, AF230666.1, AC083843.2, AC046195.2, AGO2, ENSG00000280303, PTK2, PGM5P3-AS1, ENSG00000236199, VLDLR, PUM3, ENSG00000289552, PLPP6, RLN2, LOC105375971, LOC105375972, IMP3P1,
ENSG00000230365, NFIB, ENSG00000237137, TTC39B, SNAPC3, PSIP1, RNU6-14P, ENSG00000285169, ADAMTSL1, PSMC3P1, SAXO1, RRAGA, HAUS6, IFNA21, IFNA7, IFNA16, IFNA14, ENSG00000224416, IFNA5, IFNA13, LINC01241, IFT74, IFT74-AS1, AL451123.2, AL360014.1,
ENSG00000233278, MTCO3P30, AL589642.2, SMU1, NOL6, SUGT1P1, ANKRD18B, TRBV23OR9-2, PRSS3, CNTFR-AS1, UNC13B, ENSG00000233659, ENSG00000250850, RNU6-677P, TOMM5, ENSG00000256966, ENSG00000288690, TJP2, ENTREP1, UBQLN1, UBQLN1-AS1, DAPK1, AL772337.2, DIRAS2, NANS,
RNF20, PGAP4, CYLC2, RNU6-984P, MIR4668, LINC00474, PHF19, CNTRL, OR1Q1, PDCL, RC3H2, SLC25A25, SH3GLB2, ENSG00000179082, AL445645.1, BRD3, RNU6ATAC, OLFM1, DIPK1B, MIR548AX, GEMIN8, ENSG00000225066, RPS6KA3, ENSG00000289472, ENSG00000289215,
DMD, AL592156.2, ENSG00000289122, LINC03053, VEZTP1, ENSG00000234766, PJA1, MIR325HG, ENSG00000237106, DACH2, ARL13A, TAF7L, GLA, HNRNPH2, MTND6P13, MTATP6P19, MTCO2P19, RAB40A, CNEP1R1P1, IL13RA2, ENSG00000228466, ENSG00000226532, ENSG00000274631, FIRRE, ENSG00000173954,
ENSG00000199878, FUNDC2, TMLHE
